# nuclear envelope organization

Organism: Bos taurus
Source: Gene Ontology annotations
Aspect: biological process
Evidence codes: IBA biological aspect of ancestor; IEA electronic annotation; ISS sequence or structural similarity

A process that is carried out at the cellular level which results in the assembly, arrangement of constituent parts, or disassembly of the nuclear envelope.

Genes annotated directly (9):
- LMNB2 (lamin B2): involved in, IBA
- CTDNEP1 (CTD nuclear envelope phosphatase 1): involved in, ISS; IEA
- LMNA (lamin A/C): involved in, IBA
- DMPK (DM1 protein kinase): involved in, IEA
- LMNB1 (lamin B1): involved in, IEA
- REEP4 (receptor accessory protein 4): involved in, ISS
- DES (desmin): involved in, ISS; IEA
- ZMPSTE24 (zinc metallopeptidase STE24): involved in, IEA
- NUP93 (nucleoporin 93): involved in, ISS

Further genes annotated to more specific terms (16):
- TOR1B (torsin family 1 member B)
- CHMP6 (charged multivesicular body protein 6)
- LEMD2 (LEM domain nuclear envelope protein 2)
- NEMP1 (nuclear envelope integral membrane protein 1)
- CHMP4A (charged multivesicular body protein 4A)
- CHMP1B (charged multivesicular body protein 1B)
- ANKLE2 (ankyrin repeat and LEM domain containing 2)
- CHMP3 (charged multivesicular body protein 3)
- CHMP4C (charged multivesicular body protein 4C)
- SPAST (spastin)
- PADI4 (peptidyl arginine deiminase 4)
- TOR1AIP1 (torsin 1A interacting protein 1)
- BANF1 (barrier to autointegration nuclear assembly factor 1)
- TARDBP (TAR DNA binding protein)
- AKAP8L (A-kinase anchoring protein 8 like)
- CHMP5 (charged multivesicular body protein 5)

Identifier: GO:0006998
Synonyms: nuclear envelope organisation
Parent terms: is a membrane organization; part of nucleus organization; part of endomembrane system organization
Child terms with annotated genes: nuclear membrane organization (17)
